Organism: Homo sapiens
Source: Probes & Drugs

Targets (23):
- HDAC6 (histone deacetylase 6): biochemical pActivity 5.55
- KMT2A (lysine methyltransferase 2A): biochemical pActivity 4.55
- CLCN7 (Cl-/H+ antiporter 7): blocker
- NFO: biochemical pActivity 5.25
- MAPT (microtubule associated protein tau): biochemical pActivity 5.35
- THPO (thrombopoietin): biochemical pActivity 5.5
- ALDH1A1 (aldehyde dehydrogenase 1 family member A1): biochemical pActivity 4.43
- MEN1 (menin 1): biochemical pActivity 4.55
- PMP22 (peripheral myelin protein 22): biochemical pActivity 5.87
- CYP2C9 (cytochrome P450 family 2 subfamily C member 9): biochemical pActivity 6.3
- FFP: biochemical pActivity 4.1
- CYP1A2 (cytochrome P450 family 1 subfamily A member 2): biochemical pActivity 4.4
- ANO1 (anoctamin 1): inhibitor
- LMNA (lamin A/C): biochemical pActivity 4.85
- TSHR (thyroid stimulating hormone receptor): biochemical pActivity 4.9
- BLM (BLM RecQ like helicase): biochemical pActivity 8.74
- FTL (ferritin light chain): biochemical pActivity 4.4
- NPC1 (NPC intracellular cholesterol transporter 1): biochemical pActivity 4.69
- HSD17B10 (hydroxysteroid 17-beta dehydrogenase 10): biochemical pActivity 4.4
- CDK2 (cyclin dependent kinase 2): biochemical pActivity 4.47
- CLCN2 (chloride voltage-gated channel 2): blocker
- TRPA1 (transient receptor potential cation channel subfamily A member 1): activator; biochemical pActivity 6.49; cellular pActivity 6.36
- PANX1 (pannexin 1): cellular pActivity 4.3

Compound: NPPB
